Organism: Bos taurus
Source: Gene Ontology annotations
Aspect: molecular function
Evidence codes: IEA electronic annotation

Genes annotated directly (1):
- PSAP (prosaposin): enables, IEA

GO term: ganglioside GM3 binding
Binding to ganglioside GM3.
Identifier: GO:1905575
Parent terms: is a monocarboxylic acid binding; is a ganglioside binding
